female gonad development
Caenorhabditis elegans, Gene Ontology annotations

The process whose specific outcome is the progression of the female gonad over time, from its formation to the mature structure.

Identifier: GO:0008585
Parent terms: is a gonad development; part of development of primary female sexual characteristics
Aspect: biological process
Evidence codes: IGI genetic interaction; IMP mutant phenotype

Genes annotated directly (4):
- sys-1 (Beta-catenin homolog sys-1): involved in, IMP PMID:11161562
- atx-2 (Ataxin-2 homolog;Sm domain-containing protein): involved in, IGI with tra-2 PMID:15342467
- ten-1 (EGF-like domain-containing protein;Teneurin-1;Tox-GHH domain-containing protein): involved in, IMP PMID:15936327
- hlh-25 (Helix-loop-helix protein 25): involved in, IMP PMID:26438299
